# ZNF677 (zinc finger protein 677)

Organism: Homo sapiens
Source: ChEA3 tissue library, innate immunity
Content: genes co-expressed with the factor in samples of this tissue

Co-expressed genes (300):
SCAI, PCDHA4, XKR4, GJC1, ZFP14, ZNF605, RBMS3, RPGRIP1L, MAGI2, C3orf70, SLC4A8, IFT81, CDH8, CEP97, SLC29A4, KLHL7, ARL10, GABRB3, AS3MT, IFT38, SAMD5, GPRASP3, RFTN2, RNF150, WDR17,
ZFP30, LSAMP, ZNF292, DISP2, MACROD2, INTU, KAT6B, PSIP1, TMEM106B, TMEM67, DNAJC18, SLC7A14, ATRX, WNK3, LIPG, FRRS1L, FER, TTLL7, HACE1, KATNAL1, ZNF445, CNKSR2, ZC3H6, ST8SIA1, DOCK7,
GPR173, GPC2, DENND5B, PCYT1B, GABRG3, TNRC6B, SANBR, NEGR1, MSI2, ALDH7A1, NFIB, MSI1, CNTNAP3B, PROX1, NPHP1, ARHGEF9, ARHGEF12, PYGO1, PCNX4, SOX4, CACNG8, ABI2, SOX6, ZKSCAN1, COL19A1,
SLITRK5, RPAIN, DAAM1, NTRK3, SHANK2, LRRC49, SYT16, CDH6, GABRA2, ZNF606, IFT22, SKIDA1, SLC12A2, CECR2, TSPAN6, KLF12, ZFHX4, ARK2C, TLCD5, PCDH15, CHRNA7, SENP2, ZNF512, RP11-382A20.3, ZNF470,
CACNA1B, FZD3, SCUBE2, SCRN1, SYT5, RCN2, KALRN, BICD1, LRRC4C, CCDC90B, PLEKHA6, AP3B2, GNG4, ZNF558, MTX3, ZNF532, TLCD2, NCKAP1, PDE3A, DDHD2, PPIL6, KIAA1549, MORN4, RFX3, NCAM1,
SCRN3, SCN3B, SMARCC2, SYTL2, KIF3A, ATCAY, PRKAA2, CRB1, MYT1L, CSMD1, RUFY3, DACH1, FAM227A, TTC3, SULT1C4, MBOAT2, NF1, PLCE1, CHD7, DRAXIN, CXXC4, MYEF2, RP11-722G7.1, NUDCD2, PAAF1,
NSD3, CLASP1, VGLL3, ACTR3B, ADD2, PPP1R9A, RNF157, DDX6, FAT3, NOVA1, ZNF568, SRGAP3, ERBB4, PREX2, TNKS, SOX11, PTPRZ1, DYNC2I1, CFAP263, ZC3H13, SCN3A, CLCN3, CADPS, ZNF385D, WWTR1,
HECW1, NCALD, ZEB1, TBC1D24, ADGRL3, NOVA2, PNMA2, RORA, BOD1L1, CLVS2, MID1, SLC35E2A, CXCL14, SCHIP1, PGAP1, KLHL23, GARNL3, ZIC3, NBEA, AKAP6, GREB1L, CCDC102B, KIF1B, FAM171B, SOX9,
MINDY2, MCF2L, CSMD2, UNC5D, ABAT, CXADR, SCD5, TMEM47, GAB1, FSD1, SRCIN1, ZNF711, MAGI1, FNBP1L, MBD5, CSRNP3, KCNN3, TM2D1, WNT3, ASXL3, CHST9, RSF1, MAP2, FIGN, LRP2,
TMEFF1, DOK6, NFIA, SGCB, NLGN1, CC2D2A, ENAH, DCC, PEG3, DBN1, MAP3K9, RGMA, ST6GAL2, MPDZ, DMD, MDGA2, MCC, LIFR, STX1B, VAMP2, FUT9, NALF1, AKAP9, CASC3, ROBO2,
YES1, NFASC, ZNF395, TMEM169, PAK3, KIAA1958, ABCA8, TMEM170A, NCKAP5, MAST1, MAP1B, LRP6, ZNF608, STOX2, CRACD, CEP89, NTRK2, LRCH2, TRIM2, MIR1915HG, OGA, TMEM178B, GPM6B, TOX3, GLI3,
EPHA5, TENM3, DZIP1, LRP1B, CADM1, DNMT3A, FLRT3, DPPA4, AFDN, PLCXD3, CNTNAP2, MAGI3, BMP7, RP3-403A15.5, PFN2, LRRC7, CHGB, MMP16, PLCH1, ZNF154, NEO1, LRRN3, CPT1C, CLCC1, TENM1
